GO term: methylation-dependent protein binding
Species: Drosophila melanogaster
Database: Gene Ontology annotations
Description: Binding to a protein upon methylation of the target protein.
Identifier: GO:0140034
Parent terms: is a modification-dependent protein binding
Aspect: molecular function
Evidence codes: IPI physical interaction

Genes annotated directly (1):
- tud (tudor): enables, IPI with aub, AGO3 (has input aub; part of secondary piRNA processing; has input AGO3) PMID:19959991
